Organism: Homo sapiens
Source: DIANA-TarBase v9

Targets supported by HITS-CLIP (9):
- ATP1A3 (ATPase Na+/K+ transporting subunit alpha 3)
- BECN1 (beclin 1)
- ENSG00000285505
- ENSG00000288699
- KLHL11 (kelch like family member 11)
- PPP1R12B (protein phosphatase 1 regulatory subunit 12B)
- RASA2 (RAS p21 protein activator 2)
- RIC8B (RIC8 guanine nucleotide exchange factor B)
- ZFAND5 (zinc finger AN1-type containing 5)

Targets supported by HITS-CLIP, PAR-CLIP (7):
- ADAM9 (ADAM metallopeptidase domain 9)
- DPM2 (dolichyl-phosphate mannosyltransferase subunit 2, regulatory)
- PFKM (phosphofructokinase, muscle)
- PSAP (prosaposin)
- RNF213 (ring finger protein 213)
- SLC25A3 (solute carrier family 25 member 3)
- VCP (valosin containing protein)

Targets supported by PAR-CLIP (2772):
AAAS, AAK1, AAMP, ABCA2, ABCB8, ABCC3, ABHD12, ABHD13, ABHD16A, ABHD17B, ABHD2, ABHD4, ABHD6, ABL1, ABL2, ABLIM1, ABLIM3, ABT1, ACAP3, ACIN1, ACOT2, ACOT7, ACP1, ACP2, ACSL3,
ACTB, ACTG1, ACTL6A, ACTMAP, ACTN4, ACTR1A, ACVR2B, ADAM10, ADAM15, ADAM8, ADAR, ADCY3, ADCY6, ADD2, ADGRA2, ADGRB2, ADGRE5, ADGRF1, ADGRG6, ADGRL1, ADH5, ADIPOR2, ADK, ADM2, ADNP,
ADNP2, ADORA2B, ADRM1, AEN, AFAP1, AFF1, AGAP3, AGO1, AGO2, AGO3, AGPAT1, AHCYL1, AHNAK, AHNAK2, AHRR, AHSA1, AIFM2, AJUBA, AK2, AKAP13, AKNA, AKT1, AKT1S1, AKT2, ALAD,
ALAS1, ALCAM, ALDH16A1, ALDH18A1, ALDH1L2, ALDH3A2, ALDH3B1, ALG10, ALG10B, ALG12, ALMS1, ALX1, AMBRA1, AMER1, AMFR, AMOTL1, AMOTL2, AMPD2, ANAPC5, ANKFY1, ANKHD1-EIF4EBP3, ANKLE2, ANKRD11, ANKRD27, ANKRD40,
ANKRD52, ANKS6, ANKZF1, ANO1, ANP32A, ANP32B, ANTXR1, ANXA1, ANXA11, ANXA5, ANXA7, AOC2, AP1B1, AP1G1, AP1M1, AP1S1, AP2A1, AP2A2, AP2B1, AP2M1, AP3D1, AP5B1, AP5M1, APBA1, APBA3,
APBB3, APEX2, APLN, APOBEC3C, APOBEC3D, APOBEC3F, APP, APPL1, APTX, AR, ARAF, ARAP1, ARAP3, ARCN1, ARF1, ARF3, ARF5, ARFGAP1, ARFGEF2, ARFGEF3, ARGLU1, ARHGAP1, ARHGAP11A, ARHGAP31, ARHGAP33,
ARHGAP35, ARHGDIA, ARHGEF1, ARHGEF10, ARHGEF11, ARHGEF17, ARHGEF19, ARHGEF39, ARID1A, ARID2, ARID3A, ARID3B, ARID5B, ARIH1, ARIH2, ARL4C, ARL4D, ARL6IP1, ARL8A, ARMC6, ARMH3, ARNT, ARPC4, ARPP19, ARRB2,
ASAP1, ASB6, ASCC2, ASF1B, ASH1L, ASIC1, ASPH, ASPHD2, ASXL1, ASXL2, ATAT1, ATF5, ATF6, ATF6B, ATF7, ATG101, ATG2A, ATG4B, ATG9A, ATN1, ATOSB, ATP10A, ATP11A, ATP13A1, ATP13A2,
ATP1B1, ATP2A2, ATP2A3, ATP2B4, ATP5F1A, ATP5F1B, ATP5MC2, ATP6V0A1, ATP6V0B, ATP6V0D1, ATP6V0E2, ATP6V1F, ATP8B3, ATP9A, ATPAF1, ATR, ATRN, ATXN1L, ATXN2, ATXN2L, ATXN3, ATXN7L3, ATXN7L3B, AUP1, AURKB,
AVL9, AXL, AZI2, B4GALNT1, B4GALT1, B4GALT5, B4GALT6, BACE1, BACE2, BACH1, BAG1, BAG4, BAG6, BAHCC1, BAK1, BAP1, BAZ2A, BBC3, BCAM, BCAP31, BCAR1, BCDIN3D, BCKDK, BCL11A, BCL2L1,
BCL2L12, BCL2L13, BCL3, BCL7A, BCL7B, BCL9, BCL9L, BCOR, BCORL1, BEAN1, BET1L, BHLHE40, BHLHE41, BICRA, BICRAL, BIRC5, BIRC6, BKGD, BLCAP, BLTP2, BMERB1, BMF, BMP2, BMPR1A, BRAF,
BRD2, BRD3, BRD4, BRD8, BRI3, BRPF3, BRSK2, BSCL2, BSG, BSN, BTBD2, BTBD3, BTBD7, BTG2, BTN2A2, BUD23, C11orf68, C1orf226, C1orf35, C1QL1, C1QTNF6, C1RL, C22orf46P, C2CD2L, C2CD3,
C2orf81, C3, C5orf22, C5orf24, C8orf33, C8orf58, C8orf82, CABIN1, CACNB2, CACNG4, CACYBP, CAD, CALCOCO1, CALM3, CALR, CAMK1, CAMK2N2, CAMKK1, CAMKK2, CAMLG, CAMSAP3, CAMTA2, CAND1, CANX, CAP2,
CAPG, CAPN2, CAPNS1, CAPRIN1, CAPZB, CARHSP1, CASC3, CASP8AP2, CASZ1, CAV1, CAV2, CAVIN1, CBFB, CBL, CBLL1, CBX5, CBX6, CBX7, CCAR2, CCDC12, CCDC124, CCDC163, CCDC174, CCDC71, CCDC80,
CCDC81, CCDC85C, CCDC86, CCDC92, CCDC97, CCL2, CCL5, CCN1, CCN5, CCND1, CCND3, CCNF, CCNG1, CCNH, CCNI, CCNJ, CCNJL, CCNK, CCNT1, CCNY, CCT3, CCT6A, CD101, CD109, CD151,
CD276, CD2BP2, CD44, CD46, CD59, CD68, CD79A, CD81, CD99L2, CDA, CDAN1, CDC20, CDC25B, CDC37L1, CDC42EP1, CDC42EP4, CDC42SE1, CDC7, CDCA2, CDCA5, CDCA7, CDCA8, CDH1, CDH24, CDH3,
CDIP1, CDIPT, CDK10, CDK12, CDK13, CDK2AP2, CDK3, CDK6, CDKN1A, CDKN1B, CDKN2A, CDS2, CEBPB, CEBPG, CECR2, CELF1, CELSR2, CELSR3, CENPL, CENPO, CENPT, CEP170B, CEP20, CEP350, CEP85,
CEP89, CEPT1, CERS2, CERS6, CFL1, CGNL1, CHAC1, CHCHD10, CHD1, CHD3, CHD4, CHD7, CHD8, CHIC1, CHID1, CHKB, CHML, CHMP1A, CHMP3, CHMP7, CHRAC1, CHST11, CHST14, CHST3, CHTF8,
CHTOP, CHURC1, CIAPIN1, CIART, CIC, CIROP, CISH, CIT, CIZ1, CKAP2, CKAP5, CKMT1A, CLCF1, CLDN4, CLDN7, CLDND1, CLEC16A, CLINT1, CLK2, CLN6, CLN8, CLP1, CLPTM1, CLSTN1, CLUH,
CMIP, CNDP2, CNKSR1, CNKSR3, CNN2, CNN3, CNNM2, CNOT1, CNOT12, CNOT8, CNOT9, CNP, CNPPD1, CNPY3, CNST, CNTNAP1, CNTROB, COASY, COG4, COL12A1, COL18A1, COL2A1, COL6A1, COL6A2, COMMD4,
COMT, COP1, COPA, COPB2, COPS7A, COPS7B, COPS8, COPZ1, COQ5, CORO1C, CORO7, COX5B, COX6C, CPM, CPNE7, CPSF2, CPSF4, CPSF7, CRABP2, CRAMP1, CRAT, CRB2, CREB3, CREB3L2, CREBBP,
CREG1, CRIM1, CRK, CRKL, CRTC2, CRY2, CRYBG1, CS, CSE1L, CSF1, CSNK1D, CSNK1E, CSNK1G1, CSNK2A1, CSNK2A2, CSNK2B, CSPP1, CSRNP1, CSRP1, CST3, CSTPP1, CTBP1, CTC1, CTCF, CTDNEP1,
CTDSP1, CTDSPL, CTIF, CTNNA1, CTNND1, CTPS1, CTR9, CTSA, CTXN1, CUL7, CUX1, CYB5R1, CYBRD1, CYP4F3, CYP51A1, CYTH3, DAB2IP, DAD1, DAG1, DAGLA, DAXX, DAZAP2, DBNDD1, DCAF10, DCAF15,
DCAF4, DCAF7, DCAF8, DCBLD2, DCK, DCP1B, DCPS, DCTN1, DCTN5, DCTPP1, DCUN1D3, DDA1, DDI2, DDIT3, DDIT4, DDOST, DDR1, DDX1, DDX17, DDX21, DDX23, DDX27, DDX39B, DDX47, DDX49,
DDX5, DEDD, DENND4B, DERL1, DESI1, DGKA, DGKD, DGKH, DGKZ, DHCR24, DHCR7, DHDDS, DHRS7, DHX16, DHX30, DIAPH1, DIDO1, DIP2A, DIRAS1, DLC1, DLG1, DLG4, DLG5, DLGAP4, DMAC1,
DMKN, DMTN, DMWD, DNAAF5, DNAJA1, DNAJA3, DNAJB1, DNAJB2, DNAJB9, DNAJC16, DNAJC30, DNAJC5, DNAJC8, DNAL4, DNASE1L2, DNASE2, DNMT1, DNTTIP2, DOCK5, DOCK6, DOK3, DOLK, DOT1L, DPAGT1, DPF2,
DPH1, DPH3, DPP9, DPY19L4, DPYSL2, DRAP1, DROSHA, DSE, DSEL, DSG2, DSP, DTL, DTX3, DUSP3, DUSP4, DUSP5, DUSP8, DVL1, DVL2, DYNC1H1, DYNLL1, DYNLRB1, E2F1, E2F2, E2F8,
EAF1, ECEL1, ECSIT, ECT2, EDARADD, EDC4, EDRF1, EEF1D, EEIG1, EFCAB11, EFCAB14, EFHD2, EFNA1, EFNA2, EFNB1, EFR3B, EFTUD2, EGFR, EGLN2, EGR1, EHD2, EHD3, EHD4, EHF, EI24,
EID2, EIF1AD, EIF2AK1, EIF2AK4, EIF2B1, EIF2S3, EIF4B, EIF4EBP1, EIF4G1, EIF4G2, EIF4H, EIF6, ELAVL1, ELF4, ELFN2, ELMO2, ELOF1, ELOVL6, EMC1, EMC10, EMC9, ENAH, ENO1, ENSG00000198211, ENSG00000204422,
ENSG00000254692, ENSG00000260272, ENSG00000282988, ENSG00000284292, ENSG00000285304, ENTPD6, ENTPD7, ENTREP3, EOLA1, EPB41, EPC2, EPHA2, EPHB4, EPHX1, EPHX4, EPN1, EPOR, EPRS1, EPS15L1, EPS8, ERAL1, ERAP1, ERBB2, ERBB3, ERC1,
ERF, ERG28, ERGIC1, ERGIC3, ERH, ERI1, ERLIN2, ESD, ESPL1, ESYT1, ETV3, ETV4, ETV5, EVI5L, EXOSC10, EXOSC4, EXOSC6, EZR, F11R, F2RL1, FAAP20, FADS2, FAF2, FAH, FAM107B,
FAM110B, FAM111B, FAM117A, FAM120A, FAM120AOS, FAM167A, FAM168A, FAM193A, FAM193B, FAM219A, FAM222A, FAM222B, FAM43A, FAM53B, FAM53C, FANCA, FANCC, FANCD2, FANCI, FARP2, FASN, FASTK, FAT1, FBH1, FBLN1,
FBN2, FBRS, FBRSL1, FBXL12, FBXL14, FBXL18, FBXL19, FBXL8, FBXO10, FBXO11, FBXO32, FBXW2, FBXW5, FCF1, FCHO2, FCSK, FDPS, FDXR, FEM1A, FEM1C, FEZ2, FGD1, FGD6, FGFR1, FHIP1B,
FHIP2B, FHOD1, FIGN, FIS1, FKBP4, FKBP5, FKBP8, FLII, FLNA, FLNB, FLNC, FLOT2, FLYWCH1, FMC1-LUC7L2, FMNL2, FMNL3, FN1, FNBP1, FNDC10, FOS, FOSL1, FOSL2, FOXA1, FOXJ2, FOXK1,
FOXK2, FOXM1, FOXP4, FOXRED2, FPGS, FRAS1, FRMD6, FRS2, FST, FSTL1, FUBP3, FURIN, FUS, FUT5, FXR2, FYRD1, FZD1, FZD3, FZD4, FZD7, FZD8, G3BP2, G6PD, GAA, GABARAP,
GABARAPL1, GAK, GALNT2, GAN, GANAB, GAP43, GAPDH, GAREM1, GAREM2, GARS1, GATAD2A, GATAD2B, GBF1, GCHFR, GCN1, GDE1, GDF11, GDF15, GDI1, GFOD1, GFOD2, GFUS, GGA1, GGA3, GID4,
GID8, GIGYF1, GIGYF2, GINM1, GINS3, GIPC1, GIT1, GIT2, GJC1, GLCCI1, GLE1, GLG1, GLMP, GLUL, GLYR1, GM2A, GMPR, GMPS, GNA11, GNA13, GNAZ, GNB1, GNB2, GNG4, GNL3,
GNL3L, GNS, GOLGA3, GOLGA5, GOLGB1, GON4L, GORASP2, GP1BB, GPAA1, GPANK1, GPAT4, GPATCH1, GPATCH2L, GPATCH3, GPATCH8, GPBP1L1, GPC1, GPI, GPR108, GPR137B, GPR157, GPR176, GPR39, GPRC5A, GRAMD1B,
GRAMD2B, GRHPR, GRK2, GRK3, GRN, GRPEL2, GRSF1, GRWD1, GSE1, GSK3A, GSK3B, GSPT1, GSS, GSTP1, GTF3C1, GTF3C2, GTF3C4, GTPBP1, GTPBP2, GTSE1, GYS1, H2AC25, H2BC5, HACD2, HACD3,
HADHA, HAPSTR1, HAUS5, HCFC1, HCN3, HDAC1, HDAC10, HDAC2, HDGF, HDLBP, HDX, HECTD4, HEG1, HELZ2, HERC2, HERPUD1, HGH1, HGS, HHIPL2, HIF1A, HIF1AN, HINFP, HIPK1, HIPK2, HIPK3,
HIVEP1, HIVEP3, HK1, HLA-A, HLA-C, HM13, HMBS, HMG20B, HMGA1, HNF1B, HNRNPA0, HNRNPC, HNRNPL, HNRNPR, HNRNPU, HOXA10, HOXB7, HOXC10, HPCAL1, HPS5, HS2ST1, HSD17B10, HSF1, HSP90AB1, HSP90B1,
HSPA12A, HSPA9, HSPB1, HSPB6, HSPBP1, HSPG2, HSPH1, HTT, HUWE1, HYOU1, IARS1, ICMT, ID3, IDH3A, IFFO2, IFIT2, IFITM2, IFITM3, IFNAR2, IFNGR2, IFNLR1, IFRD2, IGF1R, IGF2R, IGSF8,
IL15RA, IL17RA, IL17RB, IL17RC, IL1B, IL32, IL4R, IL6R, ILK, IMMT, IMP4, IMPDH1, IMPDH2, INCENP, INF2, INHBA, INO80, INO80E, INPP5J, INPPL1, INSIG1, INTS1, INTS11, IP6K1, IP6K2,
IPO13, IPO4, IPO7, IPO8, IQGAP1, IQGAP3, IQSEC1, IQSEC2, IRAK1, IRF1, IRF2, IRF2BP2, IRF3, IRF9, IRGQ, IRS1, IRS2, ISG15, ISG20L2, ISOC2, ISYNA1, ITGA2, ITGA3, ITGA5, ITGB4,
ITM2B, ITM2C, ITPR1, ITPRIP, ITPRIPL2, ITSN1, IVD, JADE2, JAG2, JCAD, JMY, JPH1, JPT2, JUN, JUNB, JUP, KANSL1, KAT2A, KAT5, KAT6A, KATNIP, KBTBD4, KCNC4, KCNH6, KCNN4,
KCNQ3, KCTD12, KCTD20, KDELR1, KDM2A, KDM3B, KDM5C, KDM6B, KDSR, KHDRBS1, KHSRP, KIAA1217, KIAA2013, KIF12, KIF1B, KIF1C, KIF20A, KIF20B, KIF21A, KIF2C, KIFC1, KIFC2, KIRREL1, KLC2, KLC4,
KLF10, KLF11, KLF13, KLF16, KLF3, KLF5, KLF6, KLHDC10, KLHDC3, KLHL18, KLHL20, KLHL21, KLHL9, KLK4, KMT2A, KMT2B, KMT2C, KMT2D, KMT2E, KPNA2, KPNA6, KPNB1, KRI1, KRT7, KRT80,
KSR2, KTN1, KXD1, LAD1, LAMA3, LAMA5, LAMB2, LAMTOR1, LAPTM4A, LARP1, LASP1, LCLAT1, LCP1, LDHA, LDLR, LDLRAD3, LDLRAP1, LEMD3, LEPROT, LETM1, LETMD1, LGALS3BP, LIF, LIMD1, LIMD2,
LIME1, LIMK1, LIN7C, LIN9, LITAF, LIX1L, LLGL2, LMBR1, LMNA, LMNB2, LMTK2, LOC112694756, LOC128125822, LPCAT1, LPCAT4, LRATD2, LRCH1, LRFN3, LRFN4, LRP1, LRP10, LRP3, LRP8, LRRC3, LRRC41,
LRRC8B, LRRC8C, LRRC8D, LRSAM1, LSM10, LSM11, LSR, LTBP1, LTBP2, LTBP4, LTBR, LUC7L, LUC7L2, LY6E, LYL1, LYPD5, LYPLA2, LZTR1, LZTS2, MACF1, MAD2L1, MAF1, MAFG, MAFK, MAGOH,
MALL, MALT1, MAML1, MAML2, MAN1A2, MAN2B2, MANEAL, MAP1B, MAP1S, MAP2K7, MAP3K11, MAP3K21, MAP3K3, MAP3K7, MAP3K9, MAP4, MAP4K2, MAP7D1, MAPK3, MAPK7, MAPKAPK2, MAPRE1, MAPRE3, MARCHF9, MARCKS,
MARCKSL1, MARF1, MARK2, MARS2, MAST3, MATR3, MAU2, MAVS, MAX, MAZ, MBD1, MBD6, MBNL2, MBOAT7, MC1R, MCAM, MCM2, MCM4, MCM5, MCM7, MCRS1, MDC1, MDH1, MDM2, MDM4,
MECP2, MED1, MED12, MED13, MED13L, MED22, MED25, MED29, MEF2A, MEF2D, MEGF8, MEGF9, MEN1, MEPCE, MESD, MEST, MET, METAP2, METTL17, METTL25B, MEX3A, MFGE8, MFHAS1, MFN2, MFSD12,
MGAT5B, MGLL, MIB1, MIB2, MICAL3, MICALL1, MICB, MICU1, MID1IP1, MIDEAS, MIDN, MIEF1, MINK1, MIS18A, MITF, MKI67, MKKS, MKLN1, MKNK2, MKRN1, MLEC, MLF2, MLH3, MLLT1, MLLT6,
MLPH, MLST8, MLXIP, MLXIPL, MMGT1, MMP14, MMS19, MNT, MOB1A, MOGS, MON1B, MORC3, MORF4L2, MPDU1, MPHOSPH9, MPP1, MPRIP, MPV17L2, MRC2, MRI1, MROH1, MROH6, MRPL10, MRPL11, MRPL13,
MRPL17, MRPL2, MRPL24, MRPL27, MRPL34, MRPL4, MRPL41, MRPL52, MRPS16, MRPS18A, MRPS2, MRPS26, MRRF, MRTFA, MSH5, MSI1, MSI2, MSL1, MSMP, MSN, MSX1, MT-ATP6, MT-CO1, MT-CO2, MT-CYB,
MT-ND5, MTCL2, MTF1, MTMR12, MTMR3, MTMR4, MTOR, MTR, MTRNR2L8, MTSS2, MUC16, MUC5AC, MUC5B, MUL1, MVB12B, MVD, MVK, MX1, MXD4, MYADM, MYBL2, MYD88, MYH14, MYH9, MYLIP,
MYO10, MYO18A, MYO19, MYO1C, MYO1D, MYO9A, MYO9B, MYOF, MYPN, MYRF, NAA10, NAA15, NAA30, NAA40, NAA60, NAB2, NACC1, NACC2, NADK, NAGA, NALF2, NANOS1, NAP1L1, NAPA, NARS1,
NAT10, NAV1, NBEAL2, NBL1, NBPF1, NCAPG, NCAPH, NCBP3, NCDN, NCK2, NCKAP5L, NCKIPSD, NCOA4, NCOA5, NCOA6, NCOR1, NCOR2, NCS1, NDC1, NDEL1, NDOR1, NDRG1, NDRG3, NDST2, NDST4,
NDUFA13, NDUFAF3, NDUFB3, NDUFS1, NDUFV1, NECAP1, NECTIN1, NECTIN2, NEDD4, NEDD4L, NEDD8, NEK8, NEO1, NET1, NEURL1B, NF2, NFATC2IP, NFE2, NFE2L1, NFIA, NFIC, NFIX, NFKB1, NFKBIA, NFYA,
NHSL1, NHSL3, NIBAN2, NIPSNAP1, NIT1, NKRF, NKX3-1, NLE1, NLGN2, NLRC5, NME4, NMT1, NNT, NOL4L, NOL6, NOLC1, NONO, NOP53, NOP56, NOS3, NOTCH2, NOTCH3, NOX5, NPC1, NPC1L1,
NPC2, NPEPPS, NPLOC4, NPR2, NPRL3, NPTXR, NR1D1, NR1H2, NR2C2, NR2C2AP, NR2F2, NR4A1, NR6A1, NRAS, NRBP2, NRDE2, NRM, NRP1, NSD1, NSD2, NT5DC2, NUCKS1, NUCLEOLIN, NUDC, NUDCD1,
NUDCD3, NUDT18, NUDT21, NUDT3, NUFIP2, NUMA1, NUMB, NUP153, NUP188, NUP205, NUP210, NUP214, NUP62, NUP98, NUTF2, NXF1, NXN, NXPH4, NYNRIN, OAS2, OAS3, OASL, OAT, OAZ2, ODC1,
OGDH, OGFRL1, OGT, OLFML2A, ONECUT2, OPA3, OSBP, OSBP2, OSBPL2, OSBPL3, OSMR, OTUB1, OTUD4, OTUD7B, OXSR1, P2RY6, PABPC1, PABPN1, PACSIN1, PAFAH1B2, PAFAH1B3, PAICS, PAIP1, PAIP2B, PAK5,
PAK6, PALLD, PALM2AKAP2, PALS1, PAN2, PANK1, PAPOLA, PAQR4, PAQR5, PARG, PARK7, PARP10, PATJ, PATL1, PATZ1, PAX9, PAXIP1, PBX2, PCDH7, PCED1A, PCGF2, PCGF5, PCNX1, PCNX3, PCNX4,
PDE3A, PDE4A, PDE7A, PDGFA, PDHA1, PDIA3, PDIA4, PDIK1L, PDPK1, PDS5A, PDXK, PDZD11, PDZD8, PEA15, PEAR1, PEBP1, PEDS1, PEG10, PELP1, PERP, PEX26, PFDN1, PFN1, PGAP2, PGAP6,
PGK1, PHACTR4, PHAF1, PHB1, PHC2, PHF1, PHF12, PHF13, PHF8, PHGDH, PHKA1, PHLDA3, PHLDB1, PHLPP1, PI3, PI4KB, PIAS1, PICALM, PIEZO1, PIGO, PIGS, PIGT, PIK3C2B, PIM2, PINK1,
PIP4K2B, PIP4K2C, PIP5K1A, PIP5K1C, PISD, PITPNA, PITPNB, PITX1, PJA2, PKN1, PKN3, PLA2G1B, PLA2G6, PLAGL2, PLAU, PLBD2, PLCD3, PLCG2, PLCXD1, PLD2, PLD3, PLEC, PLEK, PLEKHA6, PLEKHG4,
PLEKHM1, PLEKHM2, PLEKHN1, PLIN3, PLK1, PLPP1, PLPP3, PLPPR2, PLSCR3, PLTP, PLXNA1, PLXNB2, PMEPA1, PMF1, PMF1-BGLAP, PML, PNKD, PNPLA2, PNPLA6, POGK, POLD2, POLD3, POLDIP3, POLE3, POLE4,
POLH, POLR1A, POLR2C, POLR2G, POLR2H, POM121, POM121C, POMK, POP1, POU2F1, POU3F1, PPAN-P2RY11, PPARD, PPARGC1B, PPIB, PPIL2, PPM1A, PPP1R14B, PPP1R15A, PPP1R15B, PPP1R18, PPP1R1B, PPP1R37, PPP1R3F, PPP1R9B,
PPP2R1A, PPP2R5C, PPP2R5D, PPP4C, PPP4R3A, PPP5C, PPP6R3, PPRC1, PPT2, PRAF2, PRAG1, PRCC, PRDM2, PRDM4, PRDX3, PREB, PRKAG1, PRKAR1A, PRKAR1B, PRKAR2A, PRKCSH, PRKD2, PRKDC, PRMT1, PRMT2IP,
PRMT9, PROCR, PROSER1, PROSER3, PRPF19, PRPF4, PRPF8, PRR11, PRR12, PRR3, PRR36, PRRC1, PRRC2A, PRRC2B, PRRC2C, PRRG4, PRRT1, PRSS21, PRSS23, PRSS8, PRUNE1, PRX, PRXL2B, PSMB2, PSMB4,
PSMC4, PSMC6, PSMD1, PSMD11, PSMD2, PSMD3, PSMD6, PSME3, PSRC1, PTBP3, PTCD1, PTCH1, PTDSS2, PTK2B, PTK7, PTMS, PTPMT1, PTPN14, PTPN18, PTPN3, PTPN9, PTPRF, PTPRG, PTPRJ, PTPRK,
PTPRN2, PTPRU, PTTG1, PUF60, PUM1, PUM2, PURA, PXDC1, PXN, PYCR1, PYCR2, PYCR3, PYGB, PYGO2, QARS1, QKI, QPCTL, QRICH1, QSER1, QSOX1, R3HDM4, RAB10, RAB11B, RAB11FIP1, RAB11FIP5,
RAB15, RAB1B, RAB21, RAB22A, RAB35, RAB3B, RAB5B, RAB5C, RAB7A, RAB8A, RABL3, RABL6, RACGAP1, RAD23A, RAE1, RAF1, RAI1, RAI14, RALB, RALGAPA2, RALGAPB, RALGDS, RANBP1, RANBP10, RANBP2,
RANGAP1, RAP1GAP, RAPGEF2, RAPH1, RARA, RASIP1, RASL10B, RASSF9, RAVER1, RBBP5, RBBP6, RBM12, RBM14, RBM15, RBM15B, RBM23, RBM25, RBM26, RBM3, RBM38, RBM4, RBM42, RBM8A, RBMS2, RBPJ,
RBPMS2, RBSN, RC3H1, RC3H2, RCE1, RCOR1, RCOR3, REEP4, REEP5, RELA, RELT, RERE, RESF1, RETREG2, RETREG3, REXO1, RFC1, RFC3, RFLNB, RFX1, RFX5, RFX7, RGP1, RGS3, RHBDF2,
RHOB, RHOBTB2, RHOC, RHOT1, RHOU, RIC8A, RIMOC1, RIMS3, RIMS4, RING1, RIPK2, RMDN3, RMND5A, RMND5B, RNASEH2C, RNF10, RNF11, RNF111, RNF122, RNF126, RNF141, RNF145, RNF167, RNF169, RNF187,
RNF2, RNF216, RNF220, RNF24, RNF40, RNF41, RNF44, RNGTT, RNH1, ROMO1, RPAP1, RPL13A, RPL23, RPL28, RPL32, RPL8, RPN2, RPRD1B, RPRD2, RPS16, RPS19, RPS29, RPS3, RPS7, RPUSD1,
RPUSD3, RRBP1, RREB1, RRS1, RSBN1L, RSU1, RTF2, RTN3, RTN4RL2, RUNX3, RUSC2, RXRA, RXRB, S100A11, S100A16, S1PR2, S1PR3, SACK1A, SACK1G, SACK1H, SACS, SAMD4A, SAMD4B, SAP130, SAPCD2,
SAR1A, SAR1B, SARM1, SARS1, SBF1, SBNO1, SBNO2, SCAF1, SCAF11, SCAF4, SCAMP2, SCAMP3, SCAP, SCARB1, SCD, SCMH1, SCN8A, SCNN1A, SCO1, SCRIB, SCRN1, SCRN2, SCYL1, SDC1, SDC2,
SDC3, SDC4, SDCBP, SDR39U1, SEC16A, SEC22C, SEC24B, SEC24C, SEC31A, SEC61A1, SEC62, SECISBP2L, SELENOI, SELENON, SELENOS, SELENOW, SELPLG, SEMA4B, SEMA4F, SEMA7A, SEPTIN11, SEPTIN9, SERF2, SERINC1, SERPINA1,
SERTAD2, SESN2, SETD1A, SETD1B, SETD2, SETD5, SETDB1, SETX, SEZ6L2, SF1, SF3A1, SF3A2, SF3B1, SF3B3, SF3B4, SFT2D2, SGMS1, SGSH, SGSM2, SGTA, SH2B1, SH2D4A, SH3BGRL3, SH3BP4, SH3BP5L,
SH3GLB2, SH3KBP1, SH3RF1, SH3RF2, SHANK2, SHC1, SHISA5, SHISAL1, SHMT2, SHROOM3, SIGMAR1, SIK2, SIK3, SIN3A, SIPA1L1, SIPA1L3, SIRT2, SKI, SKIC8, SKIL, SLAIN2, SLC10A3, SLC15A4, SLC16A13, SLC16A2,
SLC17A5, SLC1A5, SLC22A23, SLC25A11, SLC25A13, SLC25A14, SLC25A19, SLC25A28, SLC25A37, SLC25A39, SLC25A44, SLC25A6, SLC26A11, SLC27A4, SLC29A2, SLC2A1, SLC2A4RG, SLC33A1, SLC35A4, SLC35B2, SLC35D4, SLC35E1, SLC35E2B, SLC35F2, SLC35F5,
SLC35F6, SLC35H1, SLC36A1, SLC37A4, SLC38A1, SLC38A12, SLC38A2, SLC38A7, SLC39A1, SLC39A11, SLC39A7, SLC39A9, SLC41A1, SLC41A3, SLC43A2, SLC44A1, SLC44A2, SLC4A2, SLC5A3, SLC5A6, SLC61A1, SLC67A2, SLC68A1, SLC6A11, SLC6A6,
SLC6A8, SLC6A9, SLC75A1, SLC7A1, SLC7A5, SLC7A6, SLC9A1, SLC9A8, SLCO4A1, SLITRK5, SMAD1, SMAD3, SMAD5, SMAD6, SMAD7, SMARCD1, SMC1A, SMC2, SMCHD1, SMCR8, SMG1, SMG5, SMG7, SMG8, SMG9,
SMN1, SMN2, SMOC1, SMTN, SNAI1, SNAI2, SNAPIN, SND1, SNRNP48, SNRNP70, SNRPA, SNRPC, SNUPN, SNX1, SNX19, SNX5, SNX8, SOCS5, SOCS7, SOD2, SORBS1, SORBS3, SORL1, SORT1, SOX12,
SOX13, SOX4, SP1, SP2, SP3, SPACA9, SPAG5, SPATA2, SPATA20, SPDEF, SPDL1, SPECC1, SPECC1L, SPEN, SPHK2, SPIN1, SPIRE1, SPNS1, SPOPL, SPPL2B, SPPL3, SPRED3, SPTAN1, SPTBN1, SPTBN2,
SQSTM1, SRA1, SRCAP, SREBF1, SREBF2, SRF, SRGAP1, SRGAP2, SRM, SRPRB, SRPX2, SRRM2, SRSF10, SRSF3, SSBP3, SSBP4, SSC4D, SSH1, SSH2, SSPOP, SSR1, SSR2, SSU72, ST6GALNAC6, STARD3,
STAT1, STAT2, STAT3, STAT6, STEAP2, STIM1, STIMATE, STIP1, STK25, STK35, STK38, STK39, STMN1, STMN3, STMP1, STOML2, STRN4, STT3B, STX10, STX3, STX5, STXBP1, SUCLG1, SUCO, SUGP1,
SUN2, SUPT16H, SUPT4H1, SUPT6H, SUSD2, SUSD6, SV2A, SYDE1, SYNE3, SYNGAP1, SYNGR2, SYNGR3, SYNM, SYNPO, SYT12, SYT7, SYVN1, SZRD1, SZT2, TAB1, TACC1, TACSTD2, TADA2B, TAF1, TAF10,
TAF1C, TAF4, TAF4B, TAF5L, TAF6, TAGLN2, TANC1, TANC2, TAOK1, TAOK2, TAP1, TAPBP, TASOR, TATDN2, TAX1BP1, TAX1BP3, TBC1D1, TBC1D10B, TBC1D13, TBC1D14, TBC1D16, TBC1D24, TBC1D25, TBC1D2B, TBC1D5,
TBL1XR1, TCERG1, TCF19, TCF20, TCF7, TCF7L2, TCN2, TCP11L1, TCTA, TDRP, TEAD1, TEAD3, TECR, TEDC2, TENT4A, TENT5A, TEPSIN, TERF2, TESK1, TET3, TEX261, TFAP2A, TFAP4, TFDP1, TFE3,
TFG, TFRC, TGFBR1, TGFBR3L, TGM2, TGOLN2, THAP11, THAP12, THBS1, THBS3, THEM6, THOC5, THRAP3, THSD4, TIAM1, TICAM1, TICRR, TIMM50, TIMP2, TINAGL1, TJP1, TJP2, TKT, TLCD1, TLE2,
TLE5, TLN1, TLNRD1, TM9SF3, TM9SF4, TMBIM6, TMED10, TMED4, TMED9, TMEM11, TMEM115, TMEM120B, TMEM127, TMEM131, TMEM132A, TMEM147, TMEM164, TMEM167A, TMEM178B, TMEM184A, TMEM184B, TMEM201, TMEM205, TMEM214, TMEM222,
TMEM245, TMEM25, TMEM259, TMEM38B, TMEM41A, TMEM43, TMEM63B, TMEM69, TMEM86B, TMEM87A, TMEM8B, TMEM9, TMEM94, TMSB10, TMUB2, TNC, TNFAIP2, TNFAIP3, TNFRSF12A, TNIP1, TNK1, TNPO1, TNPO3, TNRC6A, TNRC6B,
TNS2, TNS3, TOB2, TOE1, TOM1, TOM1L1, TOMM34, TOMM40, TOMM40L, TOMM6, TONSL, TOP2A, TOPORS, TOR1AIP1, TOR1AIP2, TOR2A, TOR4A, TOX4, TP53INP2, TPGS2, TPM3, TPP1, TPR, TPRN, TPX2,
TRA2B, TRAF2, TRAF3, TRAF4, TRAF7, TRAFD1, TRAK2, TRAM2, TRAPPC1, TRAPPC2L, TRAPPC4, TRAPPC6A, TRIB1, TRIB3, TRIM14, TRIM25, TRIM26, TRIM28, TRIM4, TRIM41, TRIM59, TRIM8, TRIO, TRIOBP, TRIP12,
TRMT112, TRMT61A, TRNP1, TROAP, TRPM7, TRPS1, TRPT1, TRRAP, TSC22D1, TSC22D4, TSEN54, TSHZ1, TSKU, TSPAN15, TSPAN3, TSPAN31, TSR1, TSR2, TSR3, TTC17, TTC28, TTC31, TTC7B, TTI1, TTLL12,
TTLL3, TTLL5, TTYH2, TTYH3, TUBA1B, TUBA1C, TUBA4A, TUBB, TUBG2, TUFT1, TULP4, TUSC1, TUSC2, TWF2, TXLNA, TXLNG, TXN2, TXNDC15, TXNDC5, TXNIP, TXNRD1, U2AF1L4, U2AF2, UAP1L1, UBA1,
UBA52, UBAC2, UBAP1, UBAP2, UBAP2L, UBB, UBE2D3, UBE2J1, UBE2J2, UBE2K, UBE2L3, UBE2O, UBE2R2, UBE2Z, UBE3B, UBE4A, UBIAD1, UBL5, UBN1, UBN2, UBQLN4, UBR1, UBR4, UBR7, UBTD1,
UBTF, UBXN6, UBXN7, UBXN8, UCK2, UCP2, UHMK1, UHRF2, ULK1, ULK3, UMAD1, UNC119B, UNC13B, UNC5B, UNG, UNK, UPK3B, UQCRC1, UQCRFS1, URB1, URB2, URGCP, URGCP-MRPS24, URI1, URM1,
USB1, USF1, USF3, USP1, USP10, USP14, USP2, USP21, USP22, USP24, USP36, USP38, USP40, USP46, USP49, USP54, UTP4, UTRN, VAMP2, VANGL1, VANGL2, VAPA, VARS1, VASN, VAT1,
VAV2, VCL, VEZF1, VGLL4, VIM, VIRMA, VKORC1, VKORC1L1, VMA22, VPS13D, VPS25, VPS28, VPS35, VPS37B, VPS39, VPS52, VSIG10, VSIG10L, VSIR, WASF1, WASF2, WASHC5, WBP11, WBP1L, WBP2,
WDFY3, WDR13, WDR33, WDR37, WDR45B, WDR46, WDR53, WDR77, WDTC1, WFS1, WIPF2, WIZ, WLS, WNK1, WNK2, WNK4, WNT3, WNT5A, WWC1, WWC3, WWTR1, XBP1, XPO1, XPO7, XPOT,
XPR1, XRCC3, XYLT2, YAF2, YARS1, YBX3, YEATS2, YIF1A, YIPF2, YLPM1, YOD1, YPEL3, YTHDC1, YTHDF1, YTHDF3, YWHAB, YWHAQ, YY1AP1, ZBED3, ZBED4, ZBED6, ZBTB10, ZBTB37, ZBTB38, ZBTB39,
ZBTB4, ZBTB7A, ZC3H12A, ZC3H14, ZC3H18, ZC3H3, ZC3H4, ZC3H7B, ZCCHC14, ZCCHC24, ZCCHC7, ZDHHC18, ZDHHC24, ZDHHC3, ZDHHC6, ZDHHC8, ZDHHC9, ZEB2, ZFHX3, ZFP36, ZFP36L1, ZFP36L2, ZFP64, ZFP91, ZFPL1,
ZFTA, ZFTRAF1, ZFYVE28, ZFYVE9, ZHX2, ZMAT2, ZMAT5, ZMIZ1, ZMYM3, ZMYM4, ZMYM6, ZNF12, ZNF142, ZNF202, ZNF213, ZNF217, ZNF236, ZNF24, ZNF248, ZNF292, ZNF3, ZNF319, ZNF335, ZNF346, ZNF384,
ZNF385A, ZNF395, ZNF431, ZNF438, ZNF445, ZNF451, ZNF462, ZNF467, ZNF496, ZNF503, ZNF512B, ZNF526, ZNF532, ZNF574, ZNF592, ZNF598, ZNF609, ZNF614, ZNF618, ZNF619, ZNF629, ZNF641, ZNF644, ZNF646, ZNF652,
ZNF654, ZNF687, ZNF689, ZNF70, ZNF707, ZNF740, ZNF776, ZNF777, ZNF778, ZNF787, ZNF85, ZNF865, ZNFX1, ZNHIT1, ZNRD2, ZRANB2, ZSCAN22, ZSCAN25, ZSCAN32, ZSWIM1, ZYX, ZZZ3

microRNA: hsa-miR-486-3p
